Gene set: sarcoglycan
Species: Homo sapiens
Database: Harmonizome dataset GeneRIF Biological Term Annotations
Set type: biological term
Association: gene-biological term associations from literature-supported statements describing functions of genes
Measurement: association by literature curation

Genes (11):
- BGN (biglycan)
- ITGB3 (integrin subunit beta 3)
- ITGB5 (integrin subunit beta 5)
- LAMA1 (laminin subunit alpha 1)
- LAMB1 (laminin subunit beta 1)
- SGCA (sarcoglycan alpha)
- SGCB (sarcoglycan beta)
- SGCD (sarcoglycan delta)
- SGCE (sarcoglycan epsilon)
- SGCG (sarcoglycan gamma)
- SPP1 (secreted phosphoprotein 1)
